Organism: Homo sapiens
Source: Gene Ontology annotations
Aspect: molecular function
Evidence codes: IBA biological aspect of ancestor; IEA electronic annotation; IMP mutant phenotype

Genes annotated directly (1):
- DOHH: enables, IMP PMID:16371467; IMP PMID:16533814; IMP PMID:19706422; IEA; 1 more

GO term: deoxyhypusine monooxygenase activity
Catalysis of the reaction: protein N6-(4-aminobutyl)-L-lysine + donor-H2 + O2 = protein N6-((R)-4-amino-2-hydroxybutyl)-L-lysine + acceptor + H2O.
Identifier: GO:0019135
Synonyms: deoxyhypusine hydroxylase activity
Parent terms: is a monooxygenase activity; is a oxidoreductase activity, acting on paired donors, with incorporation or reduction of molecular oxygen; is a catalytic activity, acting on a protein
